Organism: Homo sapiens
Source: Harmonizome dataset HMDB Metabolites of Enzymes
Set type: metabolite
Association: protein-metabolite associations by manual literature curation
Measurement: association by literature curation

Genes (80):
CAVIN2, PLCD4, PITPNB, PIGO, PIK3CB, ATP8B1, PIGF, ATP8B2, PIGG, PLCXD2, PLCD1, PIGM, PLSCR3, PIGL, PLCZ1, PITPNM2, PLCD3, PISD, ATP8B3, PIGH, PTDSS1, PLCE1, PITPNM1, PIP4P2, INPPL1,
PIK3C3, PLTP, ATP11A, PIGX, PITPNC1, PLCB4, PIP4P1, PITPNA, ATP10D, PIGC, PIK3CG, ATP11B, PIGZ, PLSCR2, PTDSS2, PLCB1, TPTE2, PTEN, PIK3CA, PLCXD3, PIGS, PIGB, PIGW, ATP8B4, ATP10B,
INPP5D, ATP8A1, PLCH2, PIGY, PLCG1, PIGU, PIGT, PIK3CD, PLCG2, PLCXD1, ATP11C, PLCB3, PIGN, PLSCR4, PIGA, PLCH1, PLEKHA8, ACAP1, ATP9A, PIGQ, ASAP1, PITPNM3, PIGV, PLSCR1, ATP8A2,
PLCB2, ATP10A, PLSCR5, PLA1A, PREX1

Gene set: PIP(20:1(11Z)/18:2(9Z,12Z))
Link: http://www.hmdb.ca/metabolites/HMDB10001
